Organism: Rattus norvegicus
Source: TISSUES (Jensen lab), experiments channel; confidence from 1 to 5 (part 1 of 4)
Aspect: BrendaTissueOBO

Genes annotated directly (25):
- Pcdha4 (protocadherin alpha 4): confidence 0, MIT; BodyMap
- Ak6 (adenylate kinase 6): confidence 0, BodyMap | confidence 1, MIT; BodyMap
- Dusp13b (dual specificity phosphatase 13B): confidence 1, BodyMap; MIT | confidence 0, MIT
- Palm2akap2 (PALM2 and AKAP2 fusion): confidence 1, BodyMap; MIT | confidence 0, MIT
- Rps20-ps12 (ribosomal protein S20, pseudogene 12): confidence 3, BodyMap | confidence 0, MIT
- Tpi1 (triosephosphate isomerase 1): confidence 0, MIT | confidence 1, BodyMap
- Ctnna3 (catenin alpha 3): confidence 2, BodyMap; MIT | confidence 0, MIT
- Lsm5 (LSM5 homolog, U6 small nuclear RNA and mRNA degradation associated): confidence 0, BodyMap | confidence 1, BodyMap; MIT
- Lypd4 (Ly6/Plaur domain containing 4): confidence 3, BodyMap | confidence 2, MIT | confidence 0, MIT
- Oaz3 (ornithine decarboxylase antizyme 3): confidence 4, BodyMap; MIT
- Mical2 (microtubule associated monooxygenase, calponin and LIM domain containing 2): confidence 1, BodyMap; MIT | confidence 2, BodyMap; MIT
- Ahi1 (Abelson helper integration site 1): confidence 2, BodyMap | confidence 1, MIT; BodyMap
- Prm1 (protamine 1): confidence 4, BodyMap; MIT
- Speer4cl5 (spermatogenesis associated glutamate (E)-rich protein 4C like 5): confidence 2, BodyMap | confidence 1, MIT; BodyMap
- Spsb2 (splA/ryanodine receptor domain and SOCS box containing 2): confidence 0, MIT; BodyMap | confidence 1, MIT
- Fth1 (ferritin heavy chain 1): confidence 3, MIT
- Rn18s (18S ribosomal RNA): confidence 3, BodyMap | confidence 0, MIT
- Spanxn4l (SPANX family, member N4 like): confidence 0, BodyMap | confidence 1, MIT; BodyMap
- Zfp772 (zinc finger protein 772): confidence 1, BodyMap; MIT | confidence 0, BodyMap; MIT
- Brms1l (BRMS1 like transcriptional repressor): confidence 1, MIT | confidence 0, BodyMap
- Mien1 (migration and invasion enhancer 1): confidence 1, BodyMap; MIT | confidence 0, BodyMap
- Dlg5l14 (discs large MAGUK scaffold protein 5 like 14): confidence 1, BodyMap; MIT | confidence 2, BodyMap
- Rps27a (ribosomal protein S27a): confidence 3, BodyMap | confidence 2, MIT | confidence 1, MIT
- H3f3c (H3 histone, family 3C): confidence 3, BodyMap | confidence 0, MIT
- Rnasek (ribonuclease K): confidence 0, BodyMap | confidence 2, MIT

Genes annotated directly: confidence 1, BodyMap (154):
A0A096MJ53_RAT, Actc1, Akr1d1, Amtn, AY172581.1, AY172581.11, AY172581.14, AY172581.16, AY172581.17, AY172581.20, AY172581.21, AY172581.5, AY172581.6, AY172581.8, B3galt2, Bpnt2, Ca3, Cct8l2, Cd86, Cda, Chchd10, Cldn3, Cpne9, Crisp3, Crp,
Cxcl11, D3Z7Y4_RAT, D3ZUD7_RAT, D4A3N7_RAT, Dand5, Dcdc2b, Dhrs7l1, Dkk4, E9PSU5_RAT, Elfn2, Enam, ENSRNOP00000053070, ENSRNOP00000064495, ENSRNOP00000066610, Etaa1, F1LTS8_RAT, F1LXA1_RAT, F1LZG0_RAT, F1M2G1_RAT, F1MA00_RAT, F7EUP0_RAT, F7F9J5_RAT, F7FKF2_RAT, Fam181a, Gatd1,
Gns, Gpr152, H2aj, H4f3, Haus1, Hmgb1-2, Hnrnpab, Hprt1, Hsd3b5, Igip, Il2, Il9r, Kcnk10, Klk10, Krtap24-1, Lhfpl5, LOC100361645, LOC100363112, LOC100363289, LOC100912030, LOC102548541, LOC103694506, LOC103694516, LOC108349606, LOC317588,
LOC498414, LOC499219, LOC499565, LOC499843, LOC500350, LOC500948, LOC685391, LOC685406, Lrrtm3, Lypd8l1, M0R3M2_RAT, M0R4F2_RAT, M0R5W5_RAT, M0R6A8_RAT, M0R6N8_RAT, M0R7M2_RAT, M0R8M5_RAT, M0R9Y9_RAT, M0RAB1_RAT, M0RAJ0_RAT, M0RB33_RAT, M0RD73_RAT, M0RDJ9_RAT, Masp2, Mbd3l2,
Mepce, Mk1, Ms4a12, Msmp, Musk, Napsa, Natd1, Ncbp2, Nfs1, Nlrp1a, Ntn5, Ogn, Olr1096, Or2t1, Or4f52, Or5w16, Or8b3, Pcdhb10, Pigm, Polr2h, Polr2i, Pram1, Q7TP85_RAT, Q7TPL0_RAT, Ratnp-3b,
rCG_62717, Rn50_X_0746.3, Rn50_X_1141.3, Rpl24l1, Rpl26-ps13, Rpl35a, Rps19, Rps27a-ps28, Rps6, Sacs, Scgb1c1, Serpina3l, Slc16a3, Slc24a5, Slc25a51, Smr3b, Spag4, Spink10, Srsf8, Tnnt3, Tomt, Triap1, Ttc39a, Ubald1, Uchl3,
Usp29, Vom2r52l1, Zfp365, Znf442-2

Genes annotated directly: confidence 3, BodyMap (8):
Rpl38, AY172581.18, AY172581.10, Aadacl2fm3, AY172581.22, AY172581.7, LOC102550396, AY172581.19

Genes annotated directly: confidence 0, BodyMap (459):
Pnpla3, Pcdha2, Krt222, Rergl, M0R581_RAT, Themis3, Cdh10, Miat, Or4d2b, Mamdc4, Cd99l2, Lair1, Vom2r44, Ghrl, LOC498231, Bnc1, Pzp2, F1LUT3_RAT, Cplx3, Vom2r53, Sertm1, Trpc7, Gspt1, Smim5, Slc10a5,
LOC102547344, Zfp300, AY172581.13, Zfp773-ps1, Taar7h, Asb16, F1LWH4_RAT, Ccr1l1, Ccr1, Smim18, M0R8M4_RAT, Casp8, Ccr5, Acsm3, Il1b, Or14a257d, Gpr149, Postn, Lilra5, Sult1e1, Pnlip, Slc6a15, Rup2, D3ZHE6_RAT, D3ZPL5_RAT,
Naip6, Chst9, M0RCB1_RAT, Galnt5, Sag, Rn50_10_0702.4, Rab32, Ccdc9b, Or2z2, Teddm1b, Or4e2, Hmgb2-2, Clca4, Sirpb3, Clec4a3, Rn50_X_0641.4, Elf3, Slc18a2, Ahrr, Mall, Pfn2, D3ZE97_RAT, Rps26l1, M0R460_RAT, ENSRNOP00000067503,
Arr3, Evi2b, F1M4G6_RAT, Lrrn4cl, Tmprss5, Gc, Mnda, Cyp3a62, Pi15, Lypd1, Kctd4, Trpv6, Ticam2, Btnl9, Or14j5b, Milr1, Zfp280b, Kel, Slc29a2-2, Thrsp, Rn50_X_0674.4, Igsf6, Gpr183, Erich4, F1M834_RAT,
Itga4, Ceacam1, Hpgds, Mip, Or7g24, D4A8X2_RAT, Ins1, Samsn1, Ckmt1, Coa8, D3ZSR8_RAT, Gpm6a, Slc35g2, M0RCS9_RAT, Zc3h12d, D3ZZ60_RAT, Eeig2, Lilrb3, RGD1559575, Kbtbd7, Rxfp1, Apoa2, Necab1, Kap, Pon1,
Prss30, Cdh19, Serpina3m, Andpro, Rassf6, Pilrb1l1, Itih4, Mab21l4, Vwc2, Pkhd1l1, Cyp2c12, F1LWY4_RAT, Chrna5, Muc16, Cxcr6, F1M3T3_RAT, LOC502176, Tspan4, LOC500877, Cyp4a8, Insyn2a, Hsd17b6, Vom2r67, P2ry12, D4A7B4_RAT,
D3ZJH5_RAT, Gpr22, Lyve1, Calml4, LOC500035, Gpr87, Kcnh7, Spdef, Clec4a, Calb1, Fut1, Glyat, Adss1, Slc10a1, D4A290_RAT, C20h10orf105, Faah, Gna15, Il1rn, D3ZGY4_RAT, Nsun4, C1qtnf3, Tmigd1, Fshb, Dux4,
Vcsa2, Rpl15l2, Defb39, D3ZQ96_RAT, ENSRNOP00000056277, Pde1c, F1M2Q3_RAT, M0RD43_RAT, M0RDW2_RAT, Trps1, Slc6a17, LOC103695172, Pvalb, D3ZC69_RAT, Ifi44l, Vps37c, Serpinc1, Prox2, Rgs14, Nmrk2, Myadml2, Gpr171, Nexmif, Vstm2a, Or7g23b,
F1LVP1_RAT, Ppidl1, D4A883_RAT, Nin, Wfdc12, Or4e5, Ambn, Cd79b, Neb, Zfp260, Ptger1, Atp6v0d2, D3ZV29_RAT, Csta, Q6QI52_RAT, D4ABQ2_RAT, ENSRNOP00000048585, Gjd4, Cd53, Pum3l1, Ccl6, Gpr21, Cideb, Pkp3, Adgre4,
Ndst4, Apoc3, Dcp2, Ripor3, LOC100363193, F2rl2, Pik3cg, AY172581.4, Oog3, Ecm2, rCG_63673, Vom2r9, Pate4b, Serpine3, P2rx5, Syndig1, Chrna1, F1LY43_RAT, Ankdd1b, Rtraf-ps2, Ppcdc-2, Tubb1, Apoh, Slc7a12, Slco1b2,
Lrrc19, Gpr18, F1LUI2_RAT, D3ZNA3_RAT, Cyp21a1, Zfp420, F1M034_RAT, D3ZJU3_RAT, Fam199x, Tmem91, Kcnmb3, Aadacl4fm2, C3, D3ZA49_RAT, Fam149a, Or5w15, Slc3a1, Pcdhga6, Rhoxl, Cldn18, Smco1, Gcnt1, Nalcn, Ca5a, M0RAA9_RAT,
Cd3g, Stac, D3ZI75_RAT, Col8a1, Atp1b4, B4gat1, D4A315_RAT, Fabp2, Lepr, Apob, Prcd, Apcdd1l, Rnf225, Miox, D3Z942_RAT, Tmem207, Angptl3, Nppa, Tm4sf19, D4A5L9_RAT, Serpinb3, C9, Epx, Slc5a1l1, Flrt1,
Rbm12b, Myl7, Tmem253, D3ZMS7_RAT, D4AB39_RAT, Wee2, Lrtm2, F1M024_RAT, Tas1r3, Iapp, M0R6I1_RAT, Fgf8, Fabp1, Cldn20, Znf442, Phykpl, M0RCX1_RAT, Tspy26, Kcnj12, Slc26a1, Or2d36, Zfp7, F1LTZ6_RAT, Or2m13, Dsp,
Prss1, LOC100910497, Cd80, Ackr4, D3Z9B3_RAT, Myl2, Patl2, Lrrc31, Nol8, ENSRNOP00000058750, Il23r, D3ZH62_RAT, Pcdhga5, D3ZVF5_RAT, D3ZZD8_RAT, Gcm2, Csn3, LOC100360507, Mmp24, Tmem79, F1M861_RAT, Odam, Rpusd2, D3ZWL3_RAT, D3ZH53_RAT,
D3ZXG4_RAT, Vom2r31, Slc51a, 2010315B03Rikl, Adam22, Xkr7, Slc1a1, Rplp1l3, Or52d1, Retnlg, Or4f53b, D3ZLA5_RAT, Cblif, Mybpc2, D4A242_RAT, Or2c1, Igsf10, M0RCU0_RAT, LOC102551064, Ino80b, Ccdc141, Mixl1, Nlrp4a, Upk3b, F1M1P0_RAT,
RT1-M6-2, Nfe2l3, Adcy2, P2ry13, rCG_61997, Lpl, Nhp2, Rbm12, Herc6, M0R6M1_RAT, M0RA24_RAT, Serpinb3a, Il13ra1, Fdcsp, Adam8, Slc7a9, Slc16a4, Osmr, Ngp, Elovl6, Or8b101c, Serpind1, Pla2g4f, Rn50_9_0429.1, Dr1,
LOC102551304, Hacd4, AY172581.12, Knl1, Fam174b, SH_RAT, ENSRNOP00000051312, Or10d3, Lrrn3, D3ZME3_RAT, D3ZS15_RAT, Ephx4, Hsd17b2, Tgm4, Csprs, Vom1r62, Grcc10, Plac1, Rpl7-ps3, Pcdha1, Sybu, Rgsl2h, Il12rb2, Or4k35, Or4f53,
Tmem151b, Rrm2b, Mest, Serpina3c, Gltpd2, Acod1, Casp12, Lrrtm1, LOC499573, Tas2r118, LOC108351703, Lancl3, Tprkb-2, Mab21l1, Omg, Ttn, Rn50_X_0714.1, Slc16a8, F1LZY4_RAT, Aspdh, Fam32al1, Ms4a4a, Rpl19l4, Rsl1d1, M0R5Y8_RAT,
Stx3, F1LUE9_RAT, D3ZIM9_RAT, F1M1J6_RAT, Ms4a7, Sftpa1, M0R7M3_RAT, Tnni2, Nat8f1

Genes annotated directly: confidence 2, BodyMap (23):
M0RAE2_RAT M0RAW8_RAT AY172581.3 AY172581.15 4933405O20Rikl M0R6H0_RAT ENSRNOP00000041966 Q6QI84_RAT M0R606_RAT LOC499823 AY172581.23 Hmgn1 Q6TXI4_RAT Trim30c Itprip LOC498759 M0R595_RAT M0R927_RAT Ms4a6bl1 Trappc2b AY172581.2 F7FDC8_RAT LOC103690821-5

Genes annotated directly: confidence 4, BodyMap | confidence 3, MIT (5):
- AY172581.24
- AY172581.9
- Fam229b (family with sequence similarity 229, member B)
- Tnp1 (transition protein 1)
- Tnp2 (transition protein 2)

Genes annotated directly: confidence 0, BodyMap; MIT (1868):
Efnb2, Ush2a, Dglucy, Fggy, Shd, Epha6, Npff, Rps10l1-2, Tmem198b, Septin1, Chek2, Pparg, Ppp1r3c, Tmem179, Cldn12, Cd68, Foxred2, A0A096MK99_RAT, Scn2a, Stard4, Prkaa2, Cyp24a1, Ndnf, Prr9, Cerkl,
Cox6a2, C11h22orf39, Tnfaip3, Oog1, D3ZEP7_RAT, RT1-M5, Cox15, Lat2, Cd1d1, Gprasp3, Dsg2, Oasl2, Ahr, KACB_RAT, Il7, Cyp4f1, Rundc3b, Ocm, Ghrh, Wdr54, Cmtm4, Tshz1, Lrrc75a, Gcnt7, Itga8,
Neil3, Layn, Pon3, Capn5, Atp2b2, Inpp5f, C9h2orf72, E2f2, Mcm10, Syn2, Ccdc28b, Arnt2, Peg3, Mapk12, Rasgef1c, Zfp423, Rasgrp3, Xkr6, Gnrh1, Traf1, Runx1t1, Kics2, Megf10, Dsc2, Slc4a4,
Tmem143, Trim34, Timeless, Ros1, Thumpd2, Tmem100, Or5h18, Zbtb14, Tyrp1, Dapk1, Msantd1, Prorsd1, Rnf222, Invs, Srgap1, Set, Ttc34, Pdgfc, Aatk, Slco1a2, Cd209f, Acot2, Dtx3l, Cryba4, Ptgdr,
Grm2, Cenpi, Tmlhe, Mc4r, Cd40, Spn, Mtap, Slc35g1, Ldlrad4, Nol9, Cd14, Mmp19, F1LVS5_RAT, Erbb2, Hsd17b1, Btbd3, Isl1, Bcl2l15, Klf13, Gipr, Pcdh10, Perp, Wnt2b, Tnni3k, Ap1m2,
Ago4, Exo5, Akr1c8, Parp16, Cd276, St18, Gpx7, Dok7, Mrm1, Dapk2, Dkk3, Arhgap9, Frmpd4, Jdp2, Ston1, Nudt8, Pth2, Tmem174, Ms4a6a, Fap, Ucma, Acot11, Snx30, Lgals4, Tead2,
Fgd5, Bid, G4, Cmtr2, Cilp, Fcgr3a, Peli2, Pnma8a, Epc2, Kif5a, Pcdhgb8, Slc2a12, Mkrn3, Ncam1, Acvr1, Cd83, Ppm1f, Ido1, Gpr34, Fn1, Lrsam1, C7h8orf76, Qpct, Cd38, Slc9a6,
Cpox, Celsr2, Cplx4, Icam2, Fgf12, Glb1l2, Adora2b, Aanat, Ccdc69, Gtpbp3, Ttc28, F1M7H3_RAT, Hhat, Tgs1, Tbr1, Traf3ip2, Fam131c, Tigd3, Mmgt1, Dcc, C15h14orf93, Abcb10, Kng1, Fitm2, Zfp51l1,
Naglt1, Nmur2, Tenm2, Ryr1, Ptrhd1, Scd, Amigo1, Ttc22, Sned1, Cables1, Rapgef4, Mzf1, Camkk1, 9530082P21Rikl, Fbp2, Zbtb16, Ikbip, Kcnj8, Tomm40l, Ears2, Slc25a34, Bicc1, Cryab, Znf454, B4galt6,
Sh3tc1, Chat, Ccl19, Rad21l1, Strc, Pex26, Pspn, Ppcs, Agap2, Eif2ak4, Fbxl8, Gimap4, Hjv, Fbxo10, Cacnb4, Mesp1, St6galnac6, Xk, Npy1r, Bcl3, Magec2l1, Lsamp, Pde6b, Kbtbd11, Cxcl12,
Tac3, Folr2, Lgi3, Dffb, Kif3c, Asb14, Myl3, Il6r, Efcc1, Hspa12b, Ccdc137, Slc25a42, D4A219_RAT, Mocs3, Ksr1, Itgal, Camk1, Mctp1, Syt9, Slc40a1, Cbr3, Amot, Ephb4, Csrnp3, M0R3M3_RAT,
Rab38, Tm4sf1, Krt71, Rgs18, Hdac10, Wdr44, Msantd3, Boc, Aipl1, Stab1, Fli1, Mdp1, Serpinb7, Ldb2, Frrs1, Col6a6, Lhx6, Wnt4, Mmaa, Dnase1l3, Dqx1, Tpk1, Tstd2, Ct55, Dlc1,
A2ml1, Gas2l3, Krt10, F1LWP8_RAT, Daglb, Fam168a, Rab33a, Slpi, Dgki, Rgs10, Commd2, Pars2, Sema4c, Lrig1, Mageb18, Apol3l1, Peg12, Lipt2, Gask1b, Ca4, Vav2, Tefm, Dnah9, Zfp40, Slc25a24,
Nrp2, Nmrk1, Myo3b, Mageh1, Sp100, Sdc3, Nmu, Creb3l2, Slc66a3, Chrnb1, Dpp6, Prrg4, Tie1, Il20ra, Atg10, E2f7, Zfp775, Bcl2, Trmt11, Mtf1, Cldn1, Rab3c, Serpine1, Slc9a9, Lfng,
Shisa3, Il17d, Dock6, Gpr19, Zfp9-2, Rapgef2, Ppp1r16b, Slc39a2, Pstk, Best3, Tnfrsf4, Hey2, Mbp, Afap1l2, Il17re, Irag1, Slc15a2, Zfat, B3galt6, Kcns2, Ly6g6d, Rab3d, Reep3, Pllp, Rimbp2,
Gulo, Pcdhga2, Apaf1, Plpp4, Rap1gap, Ccdc170, Airim, Grap, Tbck, Zfp28, Tspan2, Zcwpw1l1, Fgf11, Abcc9, Atg16l2, Ltc4s, Meis1, Zfp324, Sema6a, Ccnd1, Pcdhgb7, Rapsn, Sash1, Ifih1, Prr15l,
Camk1d, M0R6D6_RAT, Lbhd2, P2rx3, F1LT61_RAT, Slc46a3, Tmem150c, Harbi1, Wnt3, Kcne4, Tp53i11, Wdr17, Slc25a21, D3ZWV2_RAT, Usf3, Ceacam9, Steap3, Csgalnact1, M0R8M8_RAT, B4galt4, Dlgap3, Slc7a7, Rilp, Zfp872, Cobll1,
Bnc2, Cdc42bpg, Ube2l6, Sprn, Zfp273l-ps1, Shisa4, Dock2, Nanos3, Nyx, Col8a2, Adcy5, Syt10, Rn50_X_0635.2, Pcdh12, Cyp4f39, 9330159F19Rikl, Glipr1, C11h3orf70, Cd200, Myh6, Tmem178b, Sytl3, Prex2, Cox8b, Wwc3,
Nyap2, Npr3, Gadd45b, Tigd5, Anp32a, Trim25, Pop1, Ripor2, Irs2, Eif2ak3, rCG_49930, Lpal2, Tnfrsf21, Aldh1a7, Prelid3a, Treml2, Alox5ap, Hspg2, Ghr, Plxdc2, Coro6, Mblac2, Tmem184b, Impg1, Mettl18,
Large2, Fbxo48, Slc8a3, Myo1f, Hck, Rgl3, Tab3, Map2k6, Syt13, Kcnrg, Cyb5rl, Scrn3, Inka2, Plcd3, Mst1r, Sh3pxd2a, Synm, Nrip2, Casp4, Rdh13, Zhx2, Ube2q2l, Rbm48, Bpifc, Setd6,
Lrrfip1, Pola1, Ca14, Cnnm1, Kl, Slc28a2, Timd2, Nnat, Zmat4, Ntrk2, Pde5a, Rps24l3, Frk, Trim50, Tanc1, Smpd3, Papln, Tub, Or2t26, Plcl1, Nfkb2, Tll1, Echdc2, Bmx, Fundc1,
Slc25a12, Fblim1, Teddm1a, Notum, Tlr3, Tdh, Card14, Greb1, Irgm, Ehhadh, Apoa1, Ugt2b1, Szt2, D3ZTG8_RAT, Gata6, Znf780b, Btnl2, Prickle4, Pcdhgb6, Cryl1, Klhl2, Hivep2, Bach1, Tnfaip6, Cbln3,
Septin6, Dpysl5, Cercam, Lhx2, Ssh1, Cdon, Klhl6, Itga9, Fbxo25, Dpys, Gpr61, Il12rb1, Zfp866, Pbld1, Clec4a1, Hsd17b13, F13a1, Maf, Or5m11, Slc4a5, Limk2, Cybc1, Csgalnact2, Spock1, C5ar2,
Ecscr, Gpld1, Ldlr, C15h3orf49, Edaradd, Nim1k, Ggta1, Zbtb2, Lrrc24, Gsta5, Kiaa1107, Tipin, S100a1, Gbp5, Bmp6, Dynlt4, Nadsyn1, Shroom2, Adamts14, Npr2, Tmem200a, Zfp719, Mocos, Mpdz, Heg1,
Nudt1, Ifi47, Pon2, Afg2b, Fam43a, Kcne2, Fbxl21, Svopl, Ptprj, Plscr1, St8sia4, Nrros, Zfp282, Als2cl, Reg3g, G6pc2, Pik3r6, Idnk, Zfp347, Dhodh, Prr16, Clnk, Jakmip3, Piwil4, Gli4,
Ttc32, Abcb4, Tifa, Pex7, Yars2, Slc35e1, Dennd11, Tet2, Zfp13, Dus4l, Klrb1a, Nphs2, Rn50_X_0635.3, Slc7a12l1, Mertk, Bhlhe40, Clca2, Steap1, Hpgd, Ednrb, Ptpro, Lrcol1, Kcnj2, Scn10a, Dzip1l,
Camk2g, Cadps2, Tcf7l2, Klhdc8b, Emp1, Adamts15, Irf5, Defb23, Gls2, Gp1ba, Eml3, Sync, Mmp17, Zfp316, Padi2, Kcng4, Rn50_10_0706.2, Faxc, Hdac8, Itm2a, Anlnl1, Ccdc51, Kiaa1614, Phldb1, Atxn7l2,
Hoxc6, Pofut3, Mmp2, Cxcl13, F1M520_RAT, Adam11, Whamm, Kalrn, Ifi35, Eogt, Ugt8, Tbc1d2b, Poglut1, Trmt9b, Olfm4, Ciroz, Plscr4, Zfp472, Pdpn, Sh2d4b, Rassf5, Kcnab2, Npffr1, Cnpy4, B9d1,
Sdc2, Tyw3, F1M556_RAT, Ifnlr1, Unc13b, Tec, Rasl11a, Hapln2, Eola1, Wipf1, Ppm1h, Nrbf2, Katnal1-2, Adhfe1, Pinlyp, Akr1b7, Slc4a10, Ankrd2, Prrg1, Dntt, Etfbkmt, Rasa3, Frem2, Cilk1, Terb2,
RT1-S2, Rbm43, Col6a4, Tifab, Wdr89, Klhl13, Osbpl3, Smo, Map3k13, Dock8, Tmem150b, Alox5, Efnb3, Phldb2, RT1-T24-3, Ikbke, Pir, RGD1565323, Kiaa1549, Dhfr, Jag1, Podxl, Zfp36l2, C20h21orf58, Bsnd,
Krt36, Col5a1, Dennd2c, Eaf2, Sult1c3, Rd3l, F1M0T2_RAT, Zfp398, F1LXM2_RAT, Nkain4, Tiam2, Steap2, Galnt18, Foxr2, Zbtb39, Nod2, Kcnj14, Gins3, Trib2, Syt12, Tmod2, Lum, Aqp1, Ccbe1, Scgb1d2,
Prr5l, Rps12l1, Cela3b, Clec11a, Xcl1, Hdx, Vamp5, Calr4, M0R665_RAT, Ccdc71l, Lrrc17, Rdh16, Gzmk, Defb29, Dppa3, Extl3, Mitd1, Lrrc25, Slc26a11, Dmbt1, Slc2a9, Or6d12c, Lcn1, Slc17a5, Syt11,
Slc10a2, C1qtnf5, Gal, Rnft2, Spink4, Tmem178a, Ar, Far2, Nos3, D3ZHB9_RAT, Def8, Cd3d, LOC108350036, Dmgdh, Cps1, Igsf9b, Wdr4, Dscc1, Gpnmb, Tipinl1, Aldh1l2, Ankrd13b, F1M706_RAT, Znf846, Minar2,
Parp10, Bpifb5, Cst7, Nhs, Naaladl1, Vash1, Bhlhe41, Raver2, Pcp4l1, Fam13a, Lpcat1, Msln, Acbd4, Ndst1, Kcnk4, Angpt2, Kif13a, Nxpe2, Tead3, Fyb1, Rad51ap2, Zfp780b, Lalba, Zfp1, Sh2d5,
Kdm1b, S100a4, Nkx3-1, Cyp2d2, Pdk4, Dusp12, Dok4, Jade2, Epb42, Pard6a, Chst11, Prkcb, Vamp1, Ppic, Nxf5, Ifnk, Tirap, Cd4, Ctla2a, Pramef17, Oxld1, Ptger4, Gje1, Fam72a, Chst15,
Tnnt1, Art4, Robo1, Gramd2a, Cldn15, Dusp6, Myoz1, D3ZS61_RAT, C1qtnf7, Nod1, Pgghg, Csf1, Aldh5a1, Kcnd3, Cybrd1, Fam114a1, Rig1, Jaml, Lipt1, D3ZDM8_RAT, Ache, Klhl3, Tmem44, Fancf, Tnfsf10,
Col11a2, Iqgap3, Abca8, Osbpl5, Gpr12, Stard5, Foxo1, Nek5, Ccl2, Rasgrp1, Nemp2, Ino80d, Lhx5, Kcnma1, Gcnt2, Draxin, Mcur1, Tas1r1, Lrrc66, Ptpn6, Helz2, Faxdc2, Colec12, Lsm6, Mlc1,
Sack1h, Alpk1, Stat5b, Gprasp2, C1qtnf2, Tmem229b, Dock11, Heph, Pdp2, Cspg4b, Rom1, Map4k2, Cdhr5, Cdh5, Ctnnd2, F1LUV3_RAT, Kif14, Grin3a, Shroom4, Phf6, Adam33, Mkx, Igf2bp1, Prl6a1, Cpa6,
Poglut3, B3gnt4, Cntfr, Rap2b, Swap70, Ct45a9, Mutyh, Acer2, Cbr2, Dhrs2l1, Upk2, Plekhg3, Fnip2, Pkia, Rn50_X_0691.2, Tgfbr3l, Slc8b1, Cacna1c, Cela1, Ephx2, Efemp1, Tapbpl, Rn50_5_0825.2, Zfp90, Zbtb47,
Ahsg, Lingo3, Znf354b, Drc12, Ly6g6e, Ceacam16, Cyyr1, Taar1, Gpr157, Vegp2, Ntaq1, Gale, Syt14, Ap4e1, Calhm2, Trpm8, Reck, Tspan18, Qtgal, Cplane2, Kcnip3, Dnmt3b, Ust, Syn3, Tubb2b,
Unc13a, Hdac6, Zfp462, Chic1, Tmem65, Cryba1, Or7c19, Unc13d, Cd300le, Pla2g15, Prdm15, Vangl1, Slco2b1, Adgrl4, Vangl2, Svep1, G3V9J1_RAT, Olfm2, Rbak, Klf3, Ammecr1, Slc66a1, Tstd1, Cnnm2, Lgi4,
Tnfaip8l3, Rasa2, Hsd3b7, Rn50_7_1164.1, Hyal3, Nek8, Rnf180, Lmtk3, Naaa, Zfp605, Fzd4, Efs, Apip, Tmem140, Srd5a1, Bco1, Vegfa, Ntrk3, Rxylt1, Mcts1, Vsir, Hpse, Bcl6, Ptpn3, Pld1,
Dpy19l3, Slc2a2, Ldlrap1, Clcf1, Cd8a, Tmem236, Slc37a3, Sh3bgrl4, Ptprcap, Bco2, Meltf, Clstn2, Tnip2, Avil, Prss23, Trpm3, Tmem171, Notch3, Fndc1, Ddb2, Smr3a, Irak4, Rac3, Galnt14, Spp1,
Il33, Slc25a43, Ccdc88c, Zfp133, Fstl5, Hcls1, Extl2, Klhl23, Ppargc1a, Nudt13, Tspo2, Nradd, Pstpip1, Krt8, Atg14, Atxn1, Slc24a4, Rtl9, Oas1b, Senp18, Agrn, Atp2a3, Sfrp1, Spry2, Btbd18,
Tnfaip8, Loxl2, Ptk2b, Slc35d4, Pdzrn4, Slpi-ps2, Slc9a2, Abcd4, Rab30, Arap1, Slc27a2, Actn2, Slc36a4, Cebpd, Vat1l, Snap91, Nol3, Mgarp, Psd2, Dnmt3a, Bcl2l10, Alx1, Eef2kmt, Apol9a, F2rl3,
Klkb1, Disp1, Ncoa7, Smyd1, Ntf4, Metrn, Hsd17b7, Scara3, Fam216b, Alpk2, Khnyn, Oma1, Nat1, Nfam1, Cyp2j10, Parm1, Alox12b, Fadd, Abcc3, Me3, Zfp623, F1M265_RAT, Rcan2, Unc45b, Ccdc6,
Aldob, Ankrd34b, Adgra3, Selp, D3ZV50_RAT, Arhgap27, LOC108351994, Il15ra, Rad54b, Mcub, Cd160, Prxl2b, Trim68, Setmar, Prkch, Cd274, Pik3c2g, Crocc, Ankrd6, Ttpal, Pheta2, Usp46, Nhsl3, Cited4, Pik3ap1,
Vwa2, Map4k1, Sema3b, Ccr7, Gsap, Pgpep1, Eva1b, Xkr9, Elf4, Lvrn, Spry1, Fbxo32, Usp27x, Trpt1, Wdr45, Exog, Anks1b, Abca6, Nkd1, Ifnar2, Rwdd2b, Ghdc, Scube1, Tead4, Rgn,
A3galt2, Adam23, D3ZLR0_RAT, Cavin2, Stk32b, Gem, Ldlrad1, Sntb1, Sting1, Hk3, Ptprc, Insr, Lrp4, Gcfc2, Elk3, Gria3, Herc3, Adamtsl3, Ormdl1, Cryba2, Igfals, Mthfsd, Shpk, Kcnv2, LOC100364509,
Fancb, Bnipl, Amph, Rgs6, Meis3, Cdin1, Cyp4f17, Jmjd7, Slc6a5, Rab33b, A0A0G2JZE1_RAT, Tram1l1, Pxmp2, Rtl4, Mlkl, Tmem156, Neu3, Helb, Ccl24, Ctrc, Nlrc5, Elac1, C7h12orf56, Frmd4b, Prb3,
Dleu7, Cntn3, Tmem213, Rnase12, Cyp2c6, Cetn3, Fbxl2, Nrbp2, Pycard, Slc11a1, Sec14l2, Sema4d, Zfp354c, Kcnq5, Sema6d, Adgrg5, Tnnc2, Galnt6, Csnk1e, D3ZGW6_RAT, Prkca, Ppp1r3b, Myof, Mesp2, M0RDP1_RAT,
Tbx4, Smim45, Trim5, Pygm, Emilin2, Slc16a14, Pcdhga3, Fam171b, Egfl8, Mypn, Gpr31, Npl, Rad54l2, Ccr10, Tafa4, Tcp11l1, Gjb3, Kif12, Fkbp1b, Lhfpl1, Zfp251, Nav1, Abca8a, Dock4, Tspan15,
Nt5c1a, Chm, Trdmt1, Ankrd26, Zfp182, Il1r1, Elapor2, Slc2a6, Pawr, Icam1, Shld1, Pkd2l1, Ddr2, Il17rd, Khdrbs2, Tbx3, Frmd3, Ankrd1, Csrnp2, Rab39a, Lnx1, LOC100366231-2, Nudt12, Abcg3l1, Adgrd1,
C8g, Zfp494l1, Dusp7, Wwtr1, Ccser1, Itgb8, Apoc4, Npas1, Enox2, Gnb4, Tbc1d10c, Gstk1, Tmprss4, Foxj2, D3ZQW7_RAT, Ldhd, Grik4, Dclk1, Fcna, Galntl6, Tcf7, Rab29, Slc12a1, Cybb, Akr1c12,
Qrfpr, Stx1a, Q6TXE7_RAT, Trim8, Tmem52, Slc13a3, Minpp1, Tcf23, Or2y14, Tm6sf1, Fbxl4, C1h10orf143, Relb, Zfp449, Afap1l1, Ncs1, Laptm5, Rn50_13_0829.1, Mettl24, Ank2, Gpr137b, Adamts17, Fry, Ssuh2, Slc17a7,
Il15, Plekha2, Plxnb1, Slamf8, Mpig6b, Setd7, Nat8f3, Smad7, Gmeb1, Nos1ap, Slc16a10, Nudt15, Gk, Igdcc4, Lrp3, D4A0J6_RAT, Coa7, Nxpe1, F1M7A9_RAT, Slc35d2, Lpar1, Themis2, C17h6orf52, Adam19, Col24a1,
Bdh2, Carmil2, Abcd2, Vwde, Ano7, Tyk2, Sbspon, A0A1W2Q6M9_RAT, Ambp, Slc5a4b, Slc2a4, Cplx1, Srpx, Nkain1, Tubgcp6, Dok1, Pdzd11, Lcn9, Csad, Trim16, Cenpa, Nlrc4, Hrct1, Dennd3, Dok2,
Mapk4, Etv3, Trim21, Trub1, 4933403O08Rik, D3ZXI2_RAT, Trmt44, Uvssa, Adgrf5, Slc4a3, Adamts1, Prodh1, Ralyl, Zkscan2, Sla2, Cpne2, Cpxm1, Pcdhga7, Pear1, Cpa4, D4A9T8_RAT, Nudt7, Pcyt1b, Madcam1, Lrig3,
Angpt1, Fam151a, Myo7b, Zswim9, Cfp, Myoz2, Gpr158, Efna4, Fmo3, Lxn, Unc79, Slc25a15, Nfkb1, Npvf, Esyt3, Tmem267, Ncr2l1, Plag1, Ctsz, Slfn9, Zdhhc8, Pgap1, Lpar2, Glrx, Ern1,
Cd226, Ppm1k, Pcsk9, Trpv2, Irf2, Plgrkt, Or11g1, Mob3c, Acer1, Kirrel1, Fbxo47, Chst13, Inpp5d, Spata13, Tsr2, Lrr1, P3h3, Fgd3, Rgs4, M0R9G9_RAT, Wnt7a, Slc60a2a, Uts2, Sorbs1, Ripk2,
Tmem163, Ppl, Cdhr2, Zbtb7c, Mgat3, Mfsd6, Sp4, F1M405_RAT, Gpr146, Cers4, Fmo4, Csmd2, Paqr6, Nckap5, Megf11, Nags, Fscn2, Nbeal2, Rtp4, Peli1, Fah, Tafa2, Gspt2, Casq2, Zfp286a,
Cela2a, Emcn, Tnfrsf1b, Ebi3, Ifi44, Aff1, Vom2r56, Mlip, Lratd2, Slc1a5, Golm1, Adamts9, Pld2, Pdgfd, Ebf3, F1M8T5_RAT, Kif4a, Ugt2b35, Apex2, Trim31, Cyp26a1, Mttp, Ptgdr2, Anxa13, Dck,
Tmem144, Serpinb1a, Pter, Cd163, Tead1, Lim2, Plek, Dclre1a, Impg2, Ophn1, Kif26b, Ripply2, Tbc1d8, Zfp831, Mtcp1, Sfrp2, RT1-M3-1, Tmtc4, Fermt3, LOC102555453, Speg, Tecta, F1LVL9_RAT, Fndc3c1, Rps6ka6,
Npc1, Tspan1, Ppara, Dbt, Zfp709, Sfxn4, Polr3g, Nuak1, Traf4, Slco1a5, Irf7, Rac2, Ankdd1a, Kcns3, Lif, Gpr15, Sdk2, Mfhas1, Piga, Ddx55, B3gnt7, Tma16, Jsrp1, Gja10, Sema3e,
Pus7, Fgd2, Plekhn1, D4ADN7_RAT, C10h17orf58, Syde1, Pygl, Ca11, Accs, Lad1, Phka2, Ppfia4, Fzd7, Ralgds, Agl, Cyp2r1, Slc39a14, F1M796_RAT, Prss53, Nynrin, Capn3, P2ry4, Usp18, Ocln, Tacr2,
Pip4k2b, Thbd, Hoxc9, Ifng, Mcoln2, D4AE02_RAT, Ubxn2b, Tmem62, Fgf19, Prex1, Col6a5, Cdk5r1, Zrsr2, Cstdc4, Tfap2e, Palb2, Hfe, Ret, Greb1l, Cacnb1, Rpl23al4, Dock5, Pld4, Il1rap, Ifit3,
Cnr2, Gzma, Cwc22-ps1, Ecrg4, Map1a, Kcna7, Epm2a, Ebf1, Gpr39, Hcrt, Sorcs2, Tmprss11e, Mideas, Ets1, Mtfp1, Zfp799, Afp, Baiap2l2, Pid1, Dnase1l2, Brinp1, Pdzk1, Nkg7, Fam171a1, Lurap1l,
Inpp5b, Ikzf4, Fam131b, Ap3b2, Nckap1l, Gulp1, Mecom, C130050O18Rikl, Pip5kl1, Tmem25, Rassf8, Rbp4, Hpd, Mettl2a, Pus7l, Alg6, F1M023_RAT, Irx2, Serpini1, Itgb3, Sp140, Bmpr1b, Gan, Testin, Fbxl18,
Irak2, Cuedc2, Sp110, Mmd, Cpm, Gusb, Cntn1, Ephb3, Lysmd2, Wfdc2, Cntnap1, Kcnt1, Gbp4, Primpol, Arrb1, Nos1, Lgals9, Pheta1, Gas1, Hist1h2af, Rcsd1, Foxc1, Arsi, Fsd1, Mfsd4b,
Fshr, Acp5, Cobl, Nrg4, Ulk3, Polg2, Wfdc21, Cxhxorf38, Xxylt1, Nova1, Flnc, Irak3, Lonrf2, Dnase1, Sms, Igbp1, Kcnd1, Fsbp, Ufsp1, Zfp641, Arhgap26, Card6, Idi2l2, Trem1, Satb1,
Anxa3, Smoc2, Hspa12a, Ehf, Bpifa1, Igflr1, Rmi2, Scml4, F1LXU1_RAT, Arsg, Rubcnl, Plod2, Mmp16, Prtfdc1, Dusp19, Clcn5, Ndst3, Pgap3, Fkrp, Ager, M0R7P6_RAT, Cuedc1, Kctd6, Adcy7, Acot6,
Cdk15, Fgf13, Nkain2, Wdr81, Ccdc22, Dip2a, St3gal6, Vopp1, Tatdn3, Hao1, Wars2, Cd52, Ap1g2, Lbp, Zfp667, Elmod1, Pramex1, Stx1b, Phka1, F2, Taar3, Fxyd2, Acbd7, Zfpm2, Plp2,
Prima1, Cspg5, Mylip, Fbxl22, Hecw2, Pvr, Epha5, Casp3, Ptch1, Slc17a9, Orc1, Tamalin, Myh1, Sntg2, Kdr, Slc35a1, Icoslg, Map3k15, Cdkl1, Gldc, Mpp4, Tcirg1, Parn, Dapp1, Klf8,
Rhof, Arrdc4, Dpp4, Arhgef37, Klhl32, Tp53i3, L3mbtl3, Col19a1, Mas1, Tmem47, Leng9, Zfp46, Otulinl, Gnas, Lrch2, Wdfy4, Msantd7, Rab7b, Mx1, Lama3, Dppa4, Nphp3, Ak5, D4A4D6_RAT, Tenm4,
Them7, Pou2f3, Mpzl3, Llph, Mbtps2, Tspoap1, Cyth4, Tenm3, Il2rb, Icos, Lin28b, Acp3, Colq, Zbtb46, Adgrl2, Adap2, Piezo2, Patj

Genes annotated directly: confidence 1, BodyMap | confidence 2, MIT (94):
- Psme3 (proteasome activator subunit 3)
- Rab22a (RAB22A, member RAS oncogene family)
- Bag3 (BAG cochaperone 3)
- Chmp4b (charged multivesicular body protein 4B)
- Pdap1 (PDGFA associated protein 1)
- Chmp4bl1 (chromatin modifying protein 4B-like 1)
- Bysl (bystin-like)
- Atxn7l1 (ataxin 7-like 1)
- Ube2c (ubiquitin-conjugating enzyme E2C)
- Sncb (synuclein, beta)
- Cited1 (Cbp/p300 interacting transactivator with ED-rich tail 1)
- Fibp (FGF1 intracellular binding protein)
- Rnf44 (ring finger protein 44)
- Cyp17a1 (cytochrome P450, family 17, subfamily a, polypeptide 1)
- F1LWK7_RAT
- Med25 (mediator complex subunit 25)
- Gnl1 (G protein nucleolar 1)
- Timm8b (translocase of inner mitochondrial membrane 8 homolog B)
- Bin2 (bridging integrator 2)
- M0R9R6_RAT
- Arf5 (ARF GTPase 5)
- Lin37 (lin-37 DREAM MuvB core complex component)
- Clptm1l (CLPTM1-like)
- Prrc2a (proline-rich coiled-coil 2A)
- Siva1 (SIVA1, apoptosis-inducing factor)
- Dhcr24 (24-dehydrocholesterol reductase)
- Mllt11 (MLLT11, transcription factor 7 cofactor)
- Rbm42 (RNA binding motif protein 42)
- RT1-A (RT1 class I, locus A)
- Galk1 (galactokinase 1)
- Ucp2 (uncoupling protein 2)
- Srcin1 (SRC kinase signaling inhibitor 1)
- Cdk11b (cyclin-dependent kinase 11B)
- Clpp (caseinolytic mitochondrial matrix peptidase proteolytic subunit)
- Gnb2 (G protein subunit beta 2)
- Ddx39b (DExD-box helicase 39B)
- Mrpl57 (mitochondrial ribosomal protein L57)
- Dhx16 (DEAH-box helicase 16)
- Ppp1r14a (protein phosphatase 1, regulatory (inhibitor) subunit 14A)
- Map3k10 (mitogen activated protein kinase kinase kinase 10)
- Smarce1 (SWI/SNF related BAF chromatin remodeling complex subunit E1)
- Nploc4 (NPL4 homolog, ubiquitin recognition factor)
- Gsk3a (glycogen synthase kinase 3 alpha)
- Herpud2 (HERPUD family member 2)
- Paf1 (PAF1 component of Paf1/RNA polymerase II complex)
- Vps72 (vacuolar protein sorting 72 homolog)
- Orai1 (ORAI calcium release-activated calcium modulator 1)
- Unc119 (unc-119 lipid binding chaperone)
- Lrrc73 (leucine rich repeat containing 73)
- Rpl28 (ribosomal protein L28)
- Mettl26 (methyltransferase like 26)
- Pnkd (PNKD metallo-beta-lactamase domain containing)
- Tmem86b (transmembrane protein 86B)
- Psmd3 (proteasome 26S subunit, non-ATPase 3)
- Map1lc3b (microtubule-associated protein 1 light chain 3 beta)
- Sap130 (Sin3A associated protein 130)
- Klf5 (KLF transcription factor 5)
- Plk1 (polo-like kinase 1)
- Pom121l12 (POM121 transmembrane nucleoporin-like 12)
- Rexo1 (RNA exonuclease 1 homolog)
- Sox30 (SRY-box transcription factor 30)
- Dcakd (dephospho-CoA kinase domain containing)
- Cherp (calcium homeostasis endoplasmic reticulum protein)
- Sap18 (Sin3A associated protein 18)
- Tex29
- Hcfc1r1 (host cell factor C1 regulator 1)
- Atp5mpl
- Ptov1 (PTOV1, extended AT-hook containing adaptor protein)
- Trappc5 (trafficking protein particle complex subunit 5)
- Zfp385a (zinc finger protein 385A)
- Spmip8 (sperm microtubule inner protein 8)
- Bri3bp (Bri3 binding protein)
- Pom121 (POM121 transmembrane nucleoporin)
- Dmrtc1b (DMRT-like family C1b)
- Mcrip1 (MAPK regulated co-repressor interacting protein 1)
- Cyc1 (cytochrome c-1)
- Sf3a2 (splicing factor 3A subunit 2)
- Cisd3 (CDGSH iron sulfur domain 3)
- Med16 (mediator complex subunit 16)
- Leprotl1 (leptin receptor overlapping transcript-like 1)
- Zyx (zyxin)
- Anapc2 (anaphase promoting complex subunit 2)
- Gga1 (golgi associated, gamma adaptin ear containing, ARF binding protein 1)
- Gon7 (GON7 subunit of KEOPS complex)
- Atp5f1d (ATP synthase F1 subunit delta)
- C20h6orf136 (similar to human chromosome 6 open reading frame 136)
- RT1-Bb (RT1 class II, locus Bb)
- Septin4 (septin 4)
- Shroom3 (shroom family member 3)
- Adh1c (alcohol dehydrogenase 1C (class I), gamma polypeptide)
- Npepl1 (aminopeptidase-like 1)
- Cox8a (cytochrome c oxidase subunit 8A)
- Sf1 (splicing factor 1)
- Polr2a (RNA polymerase II subunit A)

Genes annotated directly: confidence 2, BodyMap | confidence 1, MIT (1836):
1700001E04Rikl, 1700006A11Rikl, 1700029M20Rikl, 1700067P10Rikl, 1700109H08Rikl, 2200002J24Rikl, 4930433I11Rikl, 4930474N05Rikl1, 4930596D02Rikl2, 4931429L15Rikl, 4932415M13Rikl, 4933412E24Rikl, A0A0G2K8M4_RAT, A0A0H2UHT7_RAT, Aaas, Aars1, Aasdhppt, Abca14, Abca16, Abca5, Abcb6, Abcc12, Abce1, Abcf1, Abhd17b,
Abhd5, Abi2, Abraxas2, Acaa2, Acaca, Acap2, Acin1, Aco2, Acp1, Acsbg3, Acsl3, Acsl5, Acss2, Actl6a, Actl9b, Actr2, Actr3, Actr6, Actr8, Actrt1, Adam18, Adam1b, Adam30, Adam34, Add3,
Adgb, Adipor1, Adipor2, Adss2, Afdn, Afg2a, Aftph, Agap1, Agbl3, Agbl4-2, Agtpbp1, Ak9, Akap10, Akap11, Akap8l, Akip1, Akirin1, Akr1e2, Akt3, Aktip, Alcam, Aldh1a1, Aldh3a2, Alg12, Alms1,
Alyref, Amd1, Amn1, Anapc16, Ank1, Ankef1, Ankmy1, Ankrd28, Ankrd40, Ankrd42, Ankrd49, Ankzf1, Anxa2, Anxa5, Aox1, Aox4, Ap3s1, Api5, Apobec4, App, Appbp2, Arel1, Arf6, Arfgap1, Arfgap2,
Arfgef1, Arglu1, Arhgap10, Arhgap20, Arhgap29, Arhgap35, Arhgap5, Arhgef6, Arid2, Arih2, Arl6, Arl6ip6, Armh1, Arpc1a, Arpc5l, Arrdc3, Asah1, Asb3, Asb4, Asb8, Ascc2, Ascc3, Asf1b, Atf2, Atf4,
Atp1a1, Atp2c1, Atp5mk, Atp5mk-ps2, Atp6ap1l, Atp6v1c1, Atp6v1e1, Atp6v1h, Atp9b, Atpaf2, Atr, Atraid, Aurkc, Azi2, Azin1, B2m, B3galnt1, Baiap2, Banf2, Bap1, Bbs2, Bbs4, Bbs5, Bbs9, Bcas2,
Bckdha, Becn1, Best1, Bin3, Birc2, Birc3, Bltp1, Bltp3b, Blzf1, Bmi1, Bmp2k, Bnip1, Bod1, Bola2, Borcs8, Bpgm, Brd1, Brd8, Brd8dc, Brf1, Brk1, Brme1, Bsdc1, Btaf1, Btbd7,
Btbd9, Btf3l4, Btg1b, Btg3, Btrc, Bub1, C10h5orf15, C11h21orf140, C13h1orf21, C17h10orf67, C17h6orf62-ps1, C17h9orf153, C18h18orf32, C18h18orf54, C19h16orf78, C19h19orf53, C1h10orf120, C1h11orf24, C1h11orf98, C1h19orf48, C1r, C2h4orf46, C5h1orf141, C5h1orf159, C5h6orf163,
C5h8orf89, C5h9orf43, C9orf72, Ca2, Ca8, Cacna2d3, Cacul1, Cacybp, Cadm1, Camk2d, Camlg, Camsap1, Canx, Capza1, Carmil1, Cast, Catsper4, Catsperd, Cbl, Cbx7, Cby1, Cc2d1b, Ccdc117, Ccdc13, Ccdc146,
Ccdc150, Ccdc152, Ccdc157, Ccdc158, Ccdc163, Ccdc169, Ccdc172, Ccdc175, Ccdc178, Ccdc180, Ccdc196, Ccdc38, Ccdc39, Ccdc62, Ccdc77, Ccdc81, Ccdc88a, Ccndbp1, Ccnl1, Ccny, Ccp110, Ccsap, Ccser2, Ccz1, Cd109,
Cd164, Cd2ap, Cd46, Cd46l1, Cd55, Cd59b, Cd63, Cd74, Cdc14a, Cdc16, Cdc26, Cdc27, Cdc37l1, Cdc42, Cdc42ep3, Cdc42ep4, Cdc42se2, Cdc5l, Cdip1, Cdk1, Cdk12, Cdk13, Cdk4, Cdk7, Cdkl2,
Cdkn2c, Cdr2, Cebpg, Celf1, Cenpf, Cenpn, Cenpu, Cep104, Cep112, Cep120, Cep126, Cep15, Cep170, Cep295, Cep350, Cep41, Cep55, Cep70, Cep76, Cep85, Cep89, Cep95, Cers3, Cert1, Cfap100,
Cfap141, Cfap20dc, Cfap251, Cfap300, Cfap43, Cfap44, Cfap46, Cfap70, Cfap74, Cfap96, Cgrrf1, Chd4, Chd5, Chdh, Chfr, Chka, Chmp1a, Chmp2b, Chmp5, Chtop, Cib4, Cirsr, Ckap5, Clasp1, Cldn34c4,
Cldn34e, Cldnd1, Clhc1, Clip1, Clk1, Clk4, Cln3, Clns1a, Clp1, Cltc, Clxn, Cmas, Cmc2, Cmss1, Cmtm6, Cnot2, Cnot4, Cnot7, Cntln, Cntrl, Coa5, Cog4, Col6a1, Commd9, Copa,
Copg2, Cops2, Copz1, Coq10b, Coq3, Coq4, Coq8b, Coq9, Cox16, Cox20, Cox7a2l, Coxfa4, Cpd, Cpsf6, Cptp, Crbn, Crcp, Crebrf, Crls1, Crot, Crybg3, Csnk1g1, Cspp1, Csrp1, Cstb,
Cstf1, Ctag2, Ctdsp2, Ctdspl2, Ctnna1, Ctnna2, Ctnnal1, Ctsd, Ctsh, Ctsk, Cul1, Cul4a, Cul4b, Cul5, Cux1, Cwc15, Cxhxorf66, Cyb5r2, Cyb5r4, Cycs, Cylc2, Cyp11a1, Cyp1b1, Cyp2s1-ps1, Cyren,
Cytl1, D3Z8H5_RAT, D3ZAE4_RAT, D3ZDP4_RAT, D3ZKT3_RAT, D3ZL88_RAT, D3ZNN4_RAT, D3ZRJ5_RAT, D3ZU48_RAT, D4A4W9_RAT, D4A7L5_RAT, D4ADP8_RAT, Dact2, Dazl, Dcaf11, Dcaf13, Dcaf5, Dcn, Dcp1b, Dcph1, Dctn3, Dctn5, Dcun1d3, Ddias, Ddit3

Term: testis
A typically paired male reproductive gland that produces sperm and that in most mammals is contained within the scrotum at sexual maturity.
Identifier: BTO:0001363
Parent terms: is a male reproductive gland; is a gonad; is a internal male genital organ
